SEC31
Saccharomyces cerevisiae, YeastEnrichr library PPI Hubs BioGRID 2018

Set type: interaction partners of the named gene

Genes (60):
RPL6A RPL25 MRPS28 UBC SSC1 RPP2B CKA2 CKB1 IMD2 CKA1 SEC16 RPS24B RPL10 ERV25 SHR3 SAR1 ISW1 RPL13A PEF1 SEC13 RPS18A CLP1 NUP84 WHI3 RLP7
HRR25 SEC24 SEC23 NRD1 RPL43A STM1 DBP2 SIT4 CRN1 RPL31A RPL18A RPN10 CSE4 EMP24 RPN1 NAB2 HSP104 HEK2 DHH1 RPL33B SBP1 TOM1 SPT10 KAR2 SAM50
RPL7A CCT6 SEC22 PUF3 SPT21 PUF2 RPB3 ECM29 RPL36B BET1
